abnormality of the conjunctiva
Homo sapiens, Harmonizome dataset HPO Gene-Disease Associations

An abnormality of the conjunctiva. (Human Phenotype Ontology, HP_0000502)

Link: http://compbio.charite.de/hpoweb/showterm?id=HP:0000502
Set type: phenotype
Association: gene-phenotype associations by mapping disease genes to disease phenotypes
Measurement: association by data aggregation

Genes (71):
ACVRL1, AIRE, AKT1, ATM, BTD, BTK, C4A, CD19, CD79B, COL7A1, CTSA, DDB2, DKC1, DRD5, ENG, ERCC2, ERCC6, FGF23, FGFR2, FOXC2, FUCA1, GALNT3, GDF2, GJB2, GJB6,
GLA, GNAQ, HLA-B, ICOS, IGHM, IL10, IL12RB2, IL23R, KL, KLLN, KRT1, KRT10, LBR, LRBA, MANBA, MASP1, MBTPS2, MEFV, NLRP3, NOD2, PCNA, PIK3CA, PITX2, PLG, POLH,
PSMB8, PTEN, RAG1, RAG2, SALL1, SAMD9, SAT1, SDHB, SDHC, SDHD, SETX, SMAD4, STAT4, TLR4, TNFRSF13B, TNXB, TP63, UROS, USB1, XPA, XPC
